Curated gene-disease associations, Comparative Toxicogenomics Database
Organism: Homo sapiens

MYOPATHY, AUTOSOMAL RECESSIVE, WITH RIGID SPINE AND DISTAL JOINT CONTRACTURES: TOR1AIP1 (OMIM 617072)
MYOPATHY, DISTAL, 4: FLNC (OMIM 614065)
MYOPATHY, DISTAL, 5: ADSS1 (OMIM 617030)
MYOPATHY, DISTAL, TATEYAMA TYPE: CAV3 (OMIM 614321)
MYOPATHY, ISOLATED MITOCHONDRIAL, AUTOSOMAL DOMINANT: CHCHD10 (OMIM 616209)
MYOPATHY, MYOFIBRILLAR, 2B, INFANTILE-ONSET: CRYAB (OMIM 613869)
MYOPATHY, MYOFIBRILLAR, 3: MYOT (OMIM 609200)
MYOPATHY, SCAPULOHUMEROPERONEAL: ACTA1 (OMIM 616852)
MYOPATHY, VACUOLAR, WITH CASQ1 AGGREGATES: CASQ1 (OMIM 616231)
MYOPIA 21, AUTOSOMAL DOMINANT: ZNF644 (OMIM 614167)
MYOPIA 22, AUTOSOMAL DOMINANT: PRIMPOL (OMIM 615420)
MYOPIA 23, AUTOSOMAL RECESSIVE: LRPAP1 (OMIM 615431)
MYOPIA 24, AUTOSOMAL DOMINANT: SLC39A5 (OMIM 615946)
MYOPIA 25, AUTOSOMAL DOMINANT: P4HA2 (OMIM 617238)
MYOPIA, HIGH, WITH CATARACT AND VITREORETINAL DEGENERATION: P3H2 (OMIM 614292)
MYOTONIA CONGENITA, AUTOSOMAL DOMINANT: CLCN1 (OMIM 160800)
Machado-Joseph Disease: ATXN3 (PMID 31378764)
Macrocephaly Autism Syndrome: PTEN (PMID 15805158, 17286265, 17427195)
Macrocephaly with Multiple Epiphyseal Dysplasia and Distinctive Facies: KIF7 (OMIM 607131)
Macrocephaly, Alopecia, Cutis Laxa, and Scoliosis: RIN2 (OMIM 613075)
Macrocytosis, Familial: ETV6 (PMID 25807284)
Macrophage Activation Syndrome: NLRC4 (PMID 25217959)
Macrostomia: FRAS1 (PMID 17163535)
Macrothrombocytopenia progressive deafness: MYH9 (PMID 12621333)
Macrothrombocytopenia, Autosomal Dominant, Tubb1-Related: TUBB1 (OMIM 613112)
Macular Degeneration, Age-Related, 11: CST3 (OMIM 611953)
Macular Degeneration, Age-Related, 2: ABCA4 (OMIM 153800)
Macular Degeneration, Age-Related, 3: FBLN5 (OMIM 608895)
Macular Degeneration, Age-Related, 4: CFH (OMIM 610698)
Macular Degeneration, Age-Related, 6: RAX2 (OMIM 613757)
Macular Degeneration, Age-Related, 9: C3 (OMIM 611378)
Macular Dystrophy, Retinal, 2: PROM1 (OMIM 608051)
Macular Edema: NDP (PMID 29654250); VEGFA (PMID 20577866)
Macular dystrophy, concentric annular: IMPG1 (OMIM 153870)
Macular dystrophy, corneal type 1: CHST6 (OMIM 217800)
Magnesium Deficiency: FXYD2 (PMID 11062458)
Majeed syndrome: LPIN2 (OMIM 609628)
Major Affective Disorder 7: XBP1 (OMIM 612371)
Malabsorption Syndromes: SLC46A1 (PMID 17129779, 17446347)
Malaria, Vivax: EPHA2 (PMID 36513700)
